microRNA set: CCDC121
Species: Homo sapiens
Database: miEAA, miRTarBase mature

microRNAs (17):
- hsa-miR-513c-5p
- hsa-miR-514b-5p
- hsa-miR-372-5p
- hsa-miR-192-5p
- hsa-miR-135b-3p
- hsa-miR-215-5p
- hsa-miR-6789-5p
- hsa-miR-371a-5p
- hsa-miR-124-3p
- hsa-miR-4724-3p
- hsa-miR-6085
- hsa-miR-373-5p
- hsa-miR-371b-5p
- hsa-miR-4688
- hsa-miR-616-5p
- hsa-miR-6813-5p
- hsa-miR-6743-5p
